# TG(14:0/18:1(11Z)/20:4(8Z,11Z,14Z,17Z))

Organism: Homo sapiens
Source: Harmonizome dataset HMDB Metabolites of Enzymes
Set type: metabolite
Association: protein-metabolite associations by manual literature curation
Measurement: association by literature curation

Genes (34):
CES1 APOA5 DGAT2 APOA1 SLC27A1 APOC3 PNLIPRP2 LIPC MOGAT3 LIPF MOGAT2 LIPE CEL MOGAT1 APOE MTTP PNPLA4 PNLIPRP1 LIPA LIPG APOB PLB1 P4HB APOA4 PNLIP
LPL CD36 MGLL CETP DGAT1 PNPLA3 CPT1B CPT2 CPT1A

Link: http://www.hmdb.ca/metabolites/HMDB42356
